TG(20:3(5Z,8Z,11Z)/22:4(7Z,10Z,13Z,16Z)/22:6(4Z,7Z,10Z,13Z,16Z,19Z))
Homo sapiens, Harmonizome dataset HMDB Metabolites of Enzymes

Link: http://www.hmdb.ca/metabolites/HMDB51263
Set type: metabolite
Association: protein-metabolite associations by manual literature curation
Measurement: association by literature curation

Genes (34):
APOA1 APOA4 APOA5 APOB APOC3 APOE CD36 CEL CES1 CETP CPT1A CPT1B CPT2 DGAT1 DGAT2 LIPA LIPC LIPE LIPF LIPG LPL MGLL MOGAT1 MOGAT2 MOGAT3
MTTP P4HB PLB1 PNLIP PNLIPRP1 PNLIPRP2 PNPLA3 PNPLA4 SLC27A1
